MRPL23
Homo sapiens, Harmonizome dataset Pathway Commons Protein-Protein Interactions

mitochondrial ribosomal protein L23. Mammalian mitochondrial ribosomal proteins are encoded by nuclear genes and help in protein synthesis within the mitochondrion. Mitochondrial ribosomes (mitoribosomes) consist of a small 28S subunit and a large 39S subunit. They have an estimated 75% protein to rRNA composition compared to prokaryotic ribosomes, where this ratio is reversed. Another difference between mammalian mitoribosomes and prokaryotic ribosomes is that the latter contain a 5S rRNA. Among different species, the proteins comprising the mitoribosome differ greatly in sequence, and sometimes in biochemical properties, which prevents easy recognition by sequence homology. This gene encodes a 39S subunit protein. The gene is biallelically expressed, despite its location within a region of imprinted genes on chromosome 11. [provided by RefSeq, Jul 2008] (NCBI Entrez Gene Database, 6150)

Link: http://www.ncbi.nlm.nih.gov/gene/6150
Set type: interacting protein
Association: protein-protein associations from low-throughput or high-throughput protein-protein interaction data
Measurement: association by data aggregation

Genes (151):
RPS23, MRPL55, PAXX, ATG12, MDP1, MRPL9, PARP4, EEF1B2, PABPC1, SSBP1, MRPS10, GADD45GIP1, ILF2, RAB5IF, ACOT11, MRPL44, MRPL12, SUCLG2, HNRNPU, MIEN1, DIAPH1, MRPL2, HNRNPCL1, HNRNPA0, MPV17,
RPS7, MRPL38, EIF4A3, MRPL40, MRPL49, RIBC2, HIKESHI, MRPL41, SNCA, SRP14, RPS2, TSLIG1, PRMT1, UBC, SULT1A2, PTCD3, NRDC, MRPL51, DDX17, MRPL43, ILF3, MTRES1, BTF3L4, MRPS9, CDH2,
CHCHD2, DBT, CHCHD2P9, MRPL52, MTIF3, YBX1, NONO, RPS29, MRPS21, UFM1, RPL8, NDUFB8, SPP1, MRPL15, FBL, TUFM, MRPS27, HNRNPM, SYNCRIP, USP44, MRPL28, HNRNPK, GFER, APLF, TCF3,
RPS20, MOGS, OXA1L, C1QBP, MYO18A, DDX5, MRPL53, DMAC2L, HNRNPR, DLD, MRPL10, MRPL19, CETN2, POLR2G, BDH2, TCOF1, RPS8, H1-0, NDUFAB1, HADHB, MRPL16, RALY, TBL2, MRPL20, MRPL22,
RPS15, ASB10, MRPL27, RABGGTB, BOLA2, CAVIN3, MRPL4, PPT2, RPL23, NT5C, CLU, KIFBP, RPS11, DAP3, MRPS14, MRPL13, OXR1, MRPS31, MRPS22, APC2, EIF5B, MBL2, ABCC2, MRPL48, IGF2BP1,
SUGT1, NDUFB4, SUCLG1, MRPS28, RPS3, HNRNPC, MRPL1, RALYL, RPS4X, MTHFD1, RPS3A, HNRNPL, MRPS7, TXN2, MRPL42, MRPL37, RPS24, MRPS5, MRPL58, SARS2, APOE, KRR1, SERPINH1, MRPL3, PABPC3,
NENF
